# mirna146a

Organism: Homo sapiens
Source: Harmonizome dataset GeneRIF Biological Term Annotations
Set type: biological term
Association: gene-biological term associations from literature-supported statements describing functions of genes
Measurement: association by literature curation

Genes (7):
- CFH (complement factor H)
- MIR155 (microRNA 155)
- CXCL8 (C-X-C motif chemokine ligand 8)
- IRAK1 (interleukin 1 receptor associated kinase 1)
- MIR196A2 (microRNA 196a-2)
- MIR146A (microRNA 146a)
- MIR499A (microRNA 499a)
